# Osteoclast differentiation

Organism: Mus musculus
Source: miEAA, KEGG mature

microRNAs (263):
mmu-let-7a-5p, mmu-let-7b-5p, mmu-let-7c-5p, mmu-let-7d-5p, mmu-let-7e-5p, mmu-let-7f-5p, mmu-let-7g-5p, mmu-let-7i-5p, mmu-miR-101a-3p, mmu-miR-103-3p, mmu-miR-105, mmu-miR-106a-5p, mmu-miR-106b-5p, mmu-miR-10a-3p, mmu-miR-10a-5p, mmu-miR-10b-5p, mmu-miR-1187, mmu-miR-1191a, mmu-miR-1192, mmu-miR-1195, mmu-miR-1197-3p, mmu-miR-1199-5p, mmu-miR-122-5p, mmu-miR-1224-5p, mmu-miR-124-3p,
mmu-miR-125a-5p, mmu-miR-125b-5p, mmu-miR-1264-3p, mmu-miR-126a-3p, mmu-miR-126a-5p, mmu-miR-127-3p, mmu-miR-129-1-3p, mmu-miR-129-2-3p, mmu-miR-129-5p, mmu-miR-1306-5p, mmu-miR-130b-3p, mmu-miR-134-5p, mmu-miR-135b-5p, mmu-miR-136-5p, mmu-miR-137-3p, mmu-miR-138-5p, mmu-miR-139-5p, mmu-miR-140-5p, mmu-miR-141-3p, mmu-miR-143-3p, mmu-miR-143-5p, mmu-miR-144-3p, mmu-miR-145a-5p, mmu-miR-146a-3p, mmu-miR-146a-5p,
mmu-miR-146b-5p, mmu-miR-148a-3p, mmu-miR-148b-3p, mmu-miR-149-5p, mmu-miR-150-5p, mmu-miR-152-3p, mmu-miR-155-3p, mmu-miR-155-5p, mmu-miR-15a-5p, mmu-miR-16-5p, mmu-miR-17-5p, mmu-miR-181a-5p, mmu-miR-181b-5p, mmu-miR-182-5p, mmu-miR-188-3p, mmu-miR-1894-5p, mmu-miR-190a-5p, mmu-miR-1912-3p, mmu-miR-1934-5p, mmu-miR-193a-3p, mmu-miR-193b-3p, mmu-miR-1953, mmu-miR-1955-3p, mmu-miR-1960, mmu-miR-1961,
mmu-miR-1964-5p, mmu-miR-196a-5p, mmu-miR-196b-5p, mmu-miR-1971, mmu-miR-1981-5p, mmu-miR-199a-3p, mmu-miR-199a-5p, mmu-miR-19a-3p, mmu-miR-19b-3p, mmu-miR-1b-5p, mmu-miR-200a-3p, mmu-miR-200b-3p, mmu-miR-200c-3p, mmu-miR-202-3p, mmu-miR-203-3p, mmu-miR-205-5p, mmu-miR-208a-5p, mmu-miR-20a-5p, mmu-miR-210-3p, mmu-miR-2136, mmu-miR-214-3p, mmu-miR-216a-5p, mmu-miR-216b-5p, mmu-miR-223-3p, mmu-miR-23a-3p,
mmu-miR-23b-3p, mmu-miR-24-3p, mmu-miR-26a-5p, mmu-miR-27a-3p, mmu-miR-27a-5p, mmu-miR-27b-3p, mmu-miR-290a-3p, mmu-miR-290a-5p, mmu-miR-291a-3p, mmu-miR-291b-3p, mmu-miR-292a-3p, mmu-miR-292a-5p, mmu-miR-294-3p, mmu-miR-295-3p, mmu-miR-296-3p, mmu-miR-297a-5p, mmu-miR-297b-3p, mmu-miR-298-5p, mmu-miR-29a-3p, mmu-miR-29b-1-5p, mmu-miR-29b-2-5p, mmu-miR-29b-3p, mmu-miR-29c-3p, mmu-miR-301b-3p, mmu-miR-302a-3p,
mmu-miR-302b-3p, mmu-miR-302d-3p, mmu-miR-3057-3p, mmu-miR-3064-5p, mmu-miR-3068-5p, mmu-miR-3077-3p, mmu-miR-3082-3p, mmu-miR-3082-5p, mmu-miR-3085-3p, mmu-miR-3087-3p, mmu-miR-3089-5p, mmu-miR-3093-5p, mmu-miR-3095-5p, mmu-miR-3097-3p, mmu-miR-30a-5p, mmu-miR-30b-5p, mmu-miR-30c-5p, mmu-miR-30d-5p, mmu-miR-30e-5p, mmu-miR-31-5p, mmu-miR-3100-5p, mmu-miR-3102-3p, mmu-miR-3104-5p, mmu-miR-3106-5p, mmu-miR-3108-5p,
mmu-miR-3110-5p, mmu-miR-320-3p, mmu-miR-323-3p, mmu-miR-324-3p, mmu-miR-326-3p, mmu-miR-329-3p, mmu-miR-330-5p, mmu-miR-335-3p, mmu-miR-338-5p, mmu-miR-339-5p, mmu-miR-340-5p, mmu-miR-342-5p, mmu-miR-344f-3p, mmu-miR-3470b, mmu-miR-3471, mmu-miR-3473d, mmu-miR-3475-3p, mmu-miR-34a-5p, mmu-miR-34b-5p, mmu-miR-350-3p, mmu-miR-351-5p, mmu-miR-3572-3p, mmu-miR-362-3p, mmu-miR-362-5p, mmu-miR-376c-3p,
mmu-miR-378a-3p, mmu-miR-380-3p, mmu-miR-381-3p, mmu-miR-384-3p, mmu-miR-384-5p, mmu-miR-3964, mmu-miR-3971, mmu-miR-425-5p, mmu-miR-448-3p, mmu-miR-450b-3p, mmu-miR-451a, mmu-miR-466a-3p, mmu-miR-466a-5p, mmu-miR-466b-3p, mmu-miR-466b-5p, mmu-miR-466c-3p, mmu-miR-466c-5p, mmu-miR-466d-3p, mmu-miR-466d-5p, mmu-miR-466e-3p, mmu-miR-466e-5p, mmu-miR-466f, mmu-miR-466f-3p, mmu-miR-466f-5p, mmu-miR-466g,
mmu-miR-466h-5p, mmu-miR-466i-3p, mmu-miR-466i-5p, mmu-miR-466j, mmu-miR-466k, mmu-miR-466l-3p, mmu-miR-466l-5p, mmu-miR-466m-3p, mmu-miR-466m-5p, mmu-miR-466n-3p, mmu-miR-466n-5p, mmu-miR-466o-3p, mmu-miR-466o-5p, mmu-miR-466p-3p, mmu-miR-466p-5p, mmu-miR-466q, mmu-miR-467a-5p, mmu-miR-467f, mmu-miR-467g, mmu-miR-483-5p, mmu-miR-495-3p, mmu-miR-499-5p, mmu-miR-504-5p, mmu-miR-505-5p, mmu-miR-5101,
mmu-miR-511-5p, mmu-miR-5114, mmu-miR-5125, mmu-miR-5127, mmu-miR-5133, mmu-miR-5135, mmu-miR-539-3p, mmu-miR-541-5p, mmu-miR-546, mmu-miR-615-3p, mmu-miR-665-3p, mmu-miR-669b-5p, mmu-miR-669c-5p, mmu-miR-669f-3p, mmu-miR-669m-3p, mmu-miR-669m-5p, mmu-miR-669n, mmu-miR-674-5p, mmu-miR-677-5p, mmu-miR-695, mmu-miR-697, mmu-miR-703, mmu-miR-705, mmu-miR-706, mmu-miR-709,
mmu-miR-717, mmu-miR-743a-3p, mmu-miR-743b-3p, mmu-miR-758-3p, mmu-miR-7a-5p, mmu-miR-7b-5p, mmu-miR-873a-5p, mmu-miR-875-5p, mmu-miR-878-5p, mmu-miR-9-5p, mmu-miR-92a-2-5p, mmu-miR-93-5p, mmu-miR-98-5p
